Organism: Homo sapiens
Source: Enrichr library Enrichr Users Contributed Lists 2020
Set type: gene lists contributed by users
Resource: https://maayanlab.cloud/Enrichr

Genes (14):
- ACOXL (acyl-CoA oxidase like)
- CLNK (cytokine dependent hematopoietic cell linker)
- DNAJC9 (DnaJ heat shock protein family (Hsp40) member C9)
- DUSP4 (dual specificity phosphatase 4)
- EDNRA (endothelin receptor type A)
- G6PD (glucose-6-phosphate dehydrogenase)
- IFNG (interferon gamma)
- LY6E (lymphocyte antigen 6 family member E)
- PTCH2 (patched 2)
- SERPINB2 (serpin family B member 2)
- SHROOM3 (shroom family member 3)
- SORT1 (sortilin 1)
- SPA17 (sperm autoantigenic protein 17)
- TMEM65 (transmembrane protein 65)

Set: Diabetes
